Organism: Mus musculus
Source: Gene Ontology annotations
Aspect: biological process
Evidence codes: IDA direct assay; IEA electronic annotation; ISO sequence orthology; ISS sequence or structural similarity

Genes annotated directly (5):
- C5ar2 (complement component 5a receptor 2): involved in, ISS; ISO
- Crp (C-reactive protein, pentraxin-related): involved in, ISS; IEA; ISO
- Il17f (interleukin 17F): involved in, IEA; ISO
- Ptprc (protein tyrosine phosphatase receptor type C): involved in, IEA; ISO
- Ssc5d (scavenger receptor cysteine rich family, 5 domains): acts upstream of or within, IDA PMID:21217009

Further genes annotated to more specific terms (102):
Prg3, Tlr6, Hspa1b, Ptger4, Defa2, Defa10, Defa11, Rela, Tlr1, Il17d, Tlr3, Nod2, Zfp580, Calca, Defa23, Defa7, Lamtor5, Apoa2, Fcnb, Cd244a, Gdf2, Mavs, Tlr8, Defa16, Nlrp10,
Adipoq, Defa26, Duox1, Defa5, Defa31, F2r, Defa17, Clec7a, Defa3, Cd74, Elane, Defa27, Wnt5a, Defa28, Rab1a, Defa15, Nos2, Ffar2, Prkd2, Il18, Map2k5, Cd2, Tirap, Syk, Fcna,
Chi3l1, Ptpn22, Bpi, Defa24, Siglech, Ddit3, Il6, Anxa1, Tlr9, Defa14, Defa13, Cd14, Rigi, Tlr4, Park7, Afap1l2, Defa34, Hmgb1, Bcl10, F2rl1, Lbp, Serpine1, Nod1, Defa25, Defa8,
Ripk1, Bcl3, Defa40, Defa30, Tlr2, Pycard, Tlr5, Fadd, F3, Mapkbp1, Klf4, Tlr7, Camp, Myd88, Anxa4, Stat3, Cactin, Arrb1, Defa9, Tnf, Lep, Defa1, Otud7b, Hyal2, Ptger3,
Il1b, Hspa1a

GO term: regulation of interleukin-8 production
Any process that modulates the frequency, rate, or extent of interleukin-8 production.
Identifier: GO:0032677
Synonyms: regulation of IL-8 production
Parent terms: is a regulation of cytokine production
Regulates: regulates interleukin-8 production
Child terms with annotated genes: negative regulation of interleukin-8 production (17); positive regulation of interleukin-8 production (88)
